PRPF19 (Homo sapiens): relations recorded in curated interaction databases

PRPF19 interacts with AAR2 (BioGRID) [PMID 28515276, 28561026]; AATF (BioGRID) [PMID 31363146]; ACE2 (BioGRID) [PMID 36057605]; ACLY (BioGRID) [PMID 35271311]; ACTL6A (BioGRID) [PMID 35831314]; AGR2 (BioGRID) [PMID 30575818]; AHSA1 (BioGRID) [PMID 26693507]; APEX1 (BioGRID) [PMID 19188445, 28986522]; AQR (IntAct/BioGRID) [PMID 24304693, 28502770, 28514442, 29395067, 33961781, 35271311]; AR (BioGRID) [PMID 35785414]; ATF1 (BioGRID) [PMID 29884807]; ATXN3 (BioGRID) [PMID 33542212]; BAG1 (BioGRID) [PMID 34428256]; BAG5 (BioGRID) [PMID 32850835]; BAP1 (BioGRID) [PMID 35446349]; BCAS2 (IntAct/BioGRID) [PMID 20176811, 21536736, 22365833, 22939629, 24443570, 26344197 and 6 more]; BHLHE40 (BioGRID) [PMID 35659652]; BIRC3 (BioGRID) [PMID 30948266]; BORCS7 (BioGRID) [PMID 35271311]; BRCA1 (BioGRID) [PMID 26831064]; BRD4 (BioGRID) [PMID 35987950]; BRD7 (BioGRID) [PMID 30940648]; BUD31 (IntAct/BioGRID) [PMID 26344197, 28502770, 28514442, 33961781]; BZW1 (BioGRID) [PMID 35831314]; C1orf52 (BioGRID) [PMID 29395067, 33961781].
PRPF19 interacts with CAD (BioGRID) [PMID 35831314]; CALCOCO2 (BioGRID) [PMID 33545068]; CAND1 (IntAct/BioGRID) [PMID 21145461]; CASC3 (IntAct) [PMID 28502770]; CCDC12 (IntAct/BioGRID) [PMID 28514442, 33961781, 35271311]; CCDC18 (IntAct/BioGRID) [PMID 28514442, 33961781]; CCNF (BioGRID) [PMID 36114006]; CCP110 (BioGRID) [PMID 29395067]; CCT6A (BioGRID) [PMID 35831314]; CCT8 (BioGRID) [PMID 35831314]; CD2BP2 (BioGRID) [PMID 28561026]; CDC40 (IntAct/BioGRID) [PMID 22365833, 28502770, 28514442, 29395067, 33961781]; CDC5L (IntAct/BioGRID) [PMID 11101529, 17276391, 19633697, 20176811, 20467437, 20595234 and 10 more]; CDK7 (BioGRID) [PMID 36042349]; CEP135 (IntAct) [PMID 35709258]; CEP192 (BioGRID) [PMID 29395067]; CEP250 (BioGRID) [PMID 23443559]; CEP57 (BioGRID) [PMID 23443559]; CEP76 (BioGRID) [PMID 23443559]; CFTR (IntAct) [PMID 31324722]; CHD3 (BioGRID) [PMID 28977666]; CHD4 (BioGRID) [PMID 28977666]; CHMP4C (BioGRID) [PMID 31586073]; CIC (BioGRID) [PMID 29844126]; CIT (BioGRID) [PMID 31586073].
PRPF19 interacts with CMTR1 (BioGRID) [PMID 30320910]; COPS5 (IntAct/BioGRID) [PMID 21145461]; CPSF6 (BioGRID) [PMID 35271311]; CRNKL1 (IntAct/BioGRID) [PMID 28502770, 28514442, 29395067, 33961781, 35271311]; CSNK2A1 (BioGRID) [PMID 35271311]; CSNK2A2 (IntAct/BioGRID) [PMID 23455922]; CTBP1 (IntAct/BioGRID) [PMID 31041561, 34133714]; CTNNA1 (BioGRID) [PMID 35831314]; CTNNB1 (BioGRID) [PMID 27684187]; CTNNBL1 (IntAct/BioGRID) [PMID 20176811, 21385873, 28514442, 29395067, 33961781, 35271311 and 1 more]; CUL1 (IntAct/BioGRID) [PMID 21145461]; CUL3 (IntAct/BioGRID) [PMID 21145461, 35563538]; CUL7 (BioGRID) [PMID 24711643]; CWC15 (IntAct/BioGRID) [PMID 20176811, 28502770, 33961781, 35271311, 35831314]; CWC22 (IntAct/BioGRID) [PMID 22961380, 28502770, 33961781]; CWF19L1 (IntAct/BioGRID) [PMID 28514442, 33961781]; CWF19L2 (IntAct/BioGRID) [PMID 28514442, 33961781]; CYLD (BioGRID) [PMID 27591049]; CZIB (BioGRID) [PMID 26344197]; DCPS (BioGRID) [PMID 29478914]; DDRGK1 (BioGRID) [PMID 32807901]; DDX41 (IntAct) [PMID 25920683]; DDX42 (IntAct/BioGRID) [PMID 22365833]; DDX5 (BioGRID) [PMID 22939629]; DGCR8 (BioGRID) [PMID 34188037].
PRPF19 interacts with DHX15 (IntAct/BioGRID) [PMID 24304693, 26344197]; DHX35 (IntAct/BioGRID) [PMID 28514442, 33961781]; DHX8 (IntAct/BioGRID) [PMID 26344197, 28502770, 33961781]; DISC1 (IntAct) [PMID 31413325]; DLD (IntAct/BioGRID) [PMID 29128334]; DLST (IntAct/BioGRID) [PMID 29128334]; DNAJB11 (BioGRID) [PMID 35831314]; DNAJC17 (BioGRID) [PMID 33957083, 35271311]; DNTT (BioGRID/HPRD) [PMID 12960389]; DVL2 (BioGRID) [PMID 36398662]; DYNC1H1 (BioGRID) [PMID 35831314]; E2F4 (BioGRID) [PMID 35253629]; EAPP (BioGRID) [PMID 28561026]; ECD (BioGRID) [PMID 28561026]; ECT2 (BioGRID) [PMID 31586073]; EED (BioGRID) [PMID 24457600]; EFL1 (BioGRID) [PMID 35831314]; EFTUD2 (IntAct/BioGRID) [PMID 22939629, 28502770, 28515276, 33961781]; EGLN2 (BioGRID) [PMID 20599946]; EGLN3 (BioGRID) [PMID 20599946]; EIF4A3 (IntAct/BioGRID) [PMID 22961380, 23084401, 28502770]; ELOA (BioGRID) [PMID 33298525]; EMC9 (BioGRID) [PMID 35271311]; ENO1 (BioGRID) [PMID 22658674]; EP300 (BioGRID) [PMID 30110629, 33742100].
PRPF19 interacts with EPRS1 (BioGRID) [PMID 35831314]; ERCC1 (DIP) [PMID 26503038]; ERCC4 (DIP) [PMID 26503038]; ERCC5 (BioGRID) [PMID 35831314]; ESR1 (BioGRID) [PMID 20348541, 33731348]; ESS2 (IntAct/BioGRID) [PMID 28514442, 29395067, 33961781]; EXOC3 (BioGRID) [PMID 21639856]; EXOC7 (IntAct/BioGRID/HPRD) [PMID 16189514, 21639856]; EZH2 (BioGRID) [PMID 36517590]; FAM167A (IntAct/BioGRID) [PMID 28514442, 33961781]; FAM50A (BioGRID) [PMID 35271311]; FANCD2 (BioGRID) [PMID 31180492]; FASN (BioGRID) [PMID 35831314]; FBXW7 (BioGRID) [PMID 33658012]; FGF11 (BioGRID) [PMID 28027390]; FLNA (IntAct/BioGRID) [PMID 30021884, 35831314]; FMR1 (IntAct) [PMID 31413325]; FN1 (IntAct/BioGRID) [PMID 19738201]; FNBP4 (BioGRID) [PMID 29395067]; FOXC1 (BioGRID) [PMID 34551306]; FUS (BioGRID) [PMID 29884807]; FZR1 (BioGRID) [PMID 33306668]; GABARAP (IntAct) [PMID 20562859]; GABARAPL1 (IntAct) [PMID 20562859]; GABARAPL2 (IntAct) [PMID 20562859].
PRPF19 interacts with GATA4 (BioGRID) [PMID 35182466, 35659652]; GCC1 (IntAct/BioGRID) [PMID 28514442, 33961781]; GCFC2 (IntAct/BioGRID) [PMID 24304693, 28514442, 33961781]; GCN1 (BioGRID) [PMID 35831314]; GLE1 (BioGRID) [PMID 32460013]; GLI1 (BioGRID) [PMID 31462707]; GPATCH1 (IntAct/BioGRID) [PMID 28514442, 33961781]; GRB7 (BioGRID) [PMID 34718347]; GSTK1 (IntAct/BioGRID) [PMID 21988832]; H4C1 (BioGRID) [PMID 30804502]; H4C11 (BioGRID) [PMID 30804502]; H4C12 (BioGRID) [PMID 30804502]; H4C13 (BioGRID) [PMID 30804502]; H4C14 (BioGRID) [PMID 30804502]; H4C15 (BioGRID) [PMID 30804502]; H4C16 (BioGRID) [PMID 30804502]; H4C2 (BioGRID) [PMID 30804502]; H4C3 (BioGRID) [PMID 30804502]; H4C4 (BioGRID) [PMID 30804502]; H4C5 (BioGRID) [PMID 30804502]; H4C6 (BioGRID) [PMID 30804502]; H4C8 (BioGRID) [PMID 30804502]; H4C9 (BioGRID) [PMID 30804502]; HDAC1 (IntAct/BioGRID) [PMID 31980649]; HDAC5 (BioGRID) [PMID 21081666].
PRPF19 interacts with HDLBP (BioGRID) [PMID 36244648]; HERC2 (DIP) [PMID 26503038]; HEXIM1 (BioGRID) [PMID 29845934]; HNRNPA1 (BioGRID) [PMID 22446626, 25324306]; HNRNPH1 (BioGRID) [PMID 26760575]; HNRNPM (BioGRID) [PMID 22939629]; HSD17B10 (IntAct/BioGRID) [PMID 29128334]; HSP90AA1 (BioGRID) [PMID 22939624]; HSP90AB1 (IntAct) [PMID 22939624]; HSPA1A (BioGRID) [PMID 35831314]; HSPA1B (BioGRID) [PMID 35831314]; HSPA5 (BioGRID) [PMID 36042349]; HSPA7 (BioGRID) [PMID 35831314]; HSPA8 (IntAct/BioGRID) [PMID 20176811, 27684187, 35831314]; HSPB1 (IntAct/BioGRID) [PMID 22365833]; HUWE1 (BioGRID) [PMID 25147182]; IFI16 (BioGRID) [PMID 31665637]; IFT57 (BioGRID) [PMID 29395067, 35271311]; IFT81 (BioGRID) [PMID 35271311]; IKBKE (IntAct) [PMID 17353931]; IKZF1 (BioGRID) [PMID 35583604]; IKZF3 (BioGRID) [PMID 35583604]; ILF2 (BioGRID) [PMID 35831314]; INO80B (BioGRID) [PMID 28561026]; ISY1 (IntAct/BioGRID) [PMID 26344197, 28514442, 29395067, 33961781, 35271311].
PRPF19 interacts with ITFG1 (BioGRID) [PMID 25437307]; JUN (IntAct) [PMID 25609649]; KARS1 (BioGRID) [PMID 35831314]; KHDC4 (BioGRID) [PMID 19641227]; KIF14 (BioGRID) [PMID 31586073]; KIF20A (BioGRID) [PMID 31586073]; KIF5B (BioGRID) [PMID 35831314]; KLF16 (IntAct/BioGRID) [PMID 35140242]; KNSTRN (IntAct/BioGRID) [PMID 24718257, 28514442, 29395067, 32460013, 33961781, 35271311]; KPNA1 (BioGRID) [PMID 21385873]; KPNA2 (BioGRID) [PMID 21385873]; KRAS (BioGRID) [PMID 27684187]; KRT222 (BioGRID) [PMID 33961781]; L1TD1 (IntAct) [PMID 25702638]; LAMP2 (BioGRID) [PMID 22939629]; LARP7 (BioGRID) [PMID 29845934]; LGALS3 (BioGRID) [PMID 24755837]; LGALS9 (BioGRID) [PMID 31995728]; LIN28A (IntAct/BioGRID) [PMID 24778252, 34816099]; LINC00673 (BioGRID) [PMID 27213290]; LINS1 (BioGRID) [PMID 33961781, 35271311]; LMNA (BioGRID) [PMID 25948554]; LRRK2 (IntAct) [PMID 31046837]; LTN1 (BioGRID) [PMID 26344197]; LYAR (IntAct) [PMID 17353931].
PRPF19 interacts with MAGED1 (BioGRID) [PMID 29395067]; MAGOH (IntAct/BioGRID) [PMID 23084401]; MAGOHB (IntAct) [PMID 28502770]; MAPT (IntAct) [PMID 26269332, 35063084]; MARS1 (BioGRID) [PMID 35831314]; MAU2 (BioGRID) [PMID 31010829]; MECOM (BioGRID) [PMID 30462309]; MED12 (BioGRID) [PMID 27684187]; MED29 (IntAct) [PMID 15175163]; MEN1 (BioGRID) [PMID 35850772]; MEPCE (BioGRID) [PMID 22863883, 29845934]; MEX3C (BioGRID) [PMID 32460013]; MEX3D (BioGRID) [PMID 32460013]; MINDY4 (BioGRID) [PMID 29795372]; MKRN1 (BioGRID) [PMID 32460013]; MKRN2 (BioGRID) [PMID 32460013]; MOB3C (BioGRID) [PMID 37536630]; MOV10 (BioGRID) [PMID 22658674]; MTCH1 (BioGRID) [PMID 26344197]; MTF1 (BioGRID) [PMID 28416769]; MTHFD1 (BioGRID) [PMID 26344197]; MYC (BioGRID) [PMID 29467282, 30415952, 35013218, 36424410]; MYCN (BioGRID) [PMID 35013218]; N4BP2 (BioGRID) [PMID 29395067]; NAA40 (BioGRID) [PMID 33916271].
PRPF19 interacts with NAGK (BioGRID) [PMID 35831314]; NAPA (BioGRID) [PMID 35831314]; NCAPH (BioGRID) [PMID 35831314]; NCBP1 (IntAct) [PMID 32960270]; NCBP2 (IntAct) [PMID 32960270]; NCBP3 (IntAct) [PMID 32960270]; NCL (BioGRID) [PMID 35831314]; NDE1 (BioGRID) [PMID 35271311]; NDEL1 (IntAct/BioGRID) [PMID 28514442, 33961781]; NEK4 (IntAct/BioGRID) [PMID 25798074]; NF2 (BioGRID) [PMID 26549023]; NFX1 (BioGRID) [PMID 32460013]; NINL (BioGRID) [PMID 26485645]; NKTR (BioGRID) [PMID 33961781]; NOTCH1 (IntAct/BioGRID) [PMID 23022380]; NR2C2 (BioGRID) [PMID 30463901]; NTRK1 (BioGRID) [PMID 25921289]; NUDC (IntAct/BioGRID) [PMID 25036637, 35831314]; NUDCD1 (IntAct) [PMID 29021621]; NUFIP1 (BioGRID) [PMID 29395067]; NUPR1 (BioGRID) [PMID 32780723]; NXF1 (BioGRID) [PMID 22658674]; OAS3 (IntAct/BioGRID) [PMID 30833792]; OBSL1 (BioGRID) [PMID 24711643]; OGT (BioGRID) [PMID 32994395].
PRPF19 interacts with OTUB2 (BioGRID) [PMID 30662561]; PAK4 (IntAct) [PMID 29100370]; PARP1 (BioGRID) [PMID 35013556]; PDHA1 (IntAct/BioGRID) [PMID 29128334]; PDIA5 (BioGRID) [PMID 26344197]; PFDN1 (BioGRID) [PMID 29395067]; PFDN5 (BioGRID) [PMID 29395067]; PHACTR2 (BioGRID) [PMID 35831314]; PHRF1 (BioGRID) [PMID 32460013]; PIK3R1 (BioGRID) [PMID 26839216]; PJA2 (BioGRID) [PMID 29395067]; PLEKHA4 (BioGRID) [PMID 31091453]; PLRG1 (IntAct/BioGRID) [PMID 17276391, 17353931, 20176811, 26344197, 28502770, 28514442 and 5 more]; PNN (BioGRID) [PMID 33961781]; POLR2A (BioGRID) [PMID 21536736, 35831314]; PPIA (BioGRID) [PMID 25678563]; PPIE (IntAct/BioGRID) [PMID 27684187, 28514442, 33961781, 35271311]; PPIL1 (IntAct) [PMID 28502770]; PPM1B (BioGRID) [PMID 37506885]; PPP1CA (BioGRID) [PMID 35831314]; PPP1R8 (BioGRID) [PMID 29395067]; PPP4C (IntAct/BioGRID) [PMID 27880917, 29395067]; PPP4R2 (IntAct/BioGRID) [PMID 28330616, 29395067]; PPP4R3B (BioGRID) [PMID 29395067]; PRC1 (BioGRID) [PMID 31586073].
PRPF19 interacts with PRCC (IntAct/BioGRID) [PMID 22365833, 29395067]; PRKDC (BioGRID) [PMID 35831314]; PRKN (BioGRID) [PMID 24244333, 35256949, 35509820]; PRKRIP1 (IntAct) [PMID 28502770]; PRMT1 (BioGRID) [PMID 34728620]; PRP4K (BioGRID) [PMID 35271311]; PRPF3 (BioGRID) [PMID 20595234, 22939629, 26344197]; PRPF4 (BioGRID) [PMID 22939629, 26344197]; PRPF6 (BioGRID) [PMID 22939629, 26344197]; PRPF8 (IntAct/BioGRID) [PMID 22365833, 22939629, 24304693, 26344197, 28502770, 28515276 and 2 more]; PRPS1 (IntAct/BioGRID) [PMID 26496610]; PSMA2 (BioGRID) [PMID 15660529]; PSMA3 (BioGRID) [PMID 22079093]; PSMB4 (BioGRID) [PMID 15660529, 35271311]; PSMB6 (BioGRID) [PMID 35831314]; PTBP3 (IntAct) [PMID 22575643]; PTCH1 (BioGRID) [PMID 26885983]; PTEN (BioGRID) [PMID 31685992]; PTPN11 (BioGRID) [PMID 27213290]; RAB14 (BioGRID) [PMID 35271311]; RAF1 (BioGRID) [PMID 36244648]; RBBP6 (BioGRID) [PMID 32460013]; RBFOX2 (BioGRID) [PMID 34133714]; RBM10 (IntAct/BioGRID) [PMID 22365833, 29395067]; RBM14 (BioGRID) [PMID 22939629].
PRPF19 interacts with RBM22 (IntAct/BioGRID) [PMID 28502770, 28514442, 33961781]; RBM25 (BioGRID) [PMID 22939629]; RBM39 (BioGRID) [PMID 22939629, 28302793, 35271311]; RBM42 (BioGRID) [PMID 35271311]; RBM5 (IntAct/BioGRID) [PMID 22365833, 22569250, 29395067]; RBM6 (BioGRID) [PMID 29395067, 35271311]; RBM8A (IntAct) [PMID 28502770]; RBMX (BioGRID) [PMID 35831314]; RC3H1 (BioGRID) [PMID 30209976, 32460013]; RC3H2 (BioGRID) [PMID 30209976]; RECQL4 (BioGRID) [PMID 29229926]; RFWD3 (BioGRID) [PMID 28666352]; RIOK1 (BioGRID) [PMID 21081503]; RNF113A (BioGRID) [PMID 35819319]; RNF113B (BioGRID) [PMID 26344197]; RNF2 (BioGRID) [PMID 24457600]; RNF20 (BioGRID) [PMID 35271311, 35831314]; RNF40 (BioGRID) [PMID 35271311]; RNF8 (IntAct/DIP) [PMID 26503038]; RNPS1 (BioGRID) [PMID 22939629]; RPA1 (BioGRID) [PMID 24332808, 24443570, 26474068, 28666352, 35831314]; RPA2 (BioGRID) [PMID 24332808, 24443570, 28666352, 35831314]; RPA3 (BioGRID) [PMID 24332808, 24443570, 35831314]; RPN1 (BioGRID) [PMID 26344197]; RPS10 (BioGRID) [PMID 22939629].
PRPF19 interacts with RPS24 (BioGRID) [PMID 22939629]; RRP1B (IntAct) [PMID 20926688]; RUFY1 (BioGRID) [PMID 36282215]; RUVBL2 (DIP) [PMID 26503038]; RYBP (IntAct) [PMID 34316702]; SART1 (BioGRID) [PMID 22939629, 26344197]; SCARNA22 (BioGRID) [PMID 22751105]; SEC13 (BioGRID) [PMID 22863883]; SENP6 (IntAct/BioGRID) [PMID 28514442, 29395067, 33961781, 35271311]; SETD1A (BioGRID) [PMID 29474905]; SETMAR (BioGRID) [PMID 18263876, 20416268]; SF3A1 (BioGRID) [PMID 22939629, 26344197, 35271311]; SF3A2 (IntAct/BioGRID) [PMID 17332742, 26344197]; SF3A3 (BioGRID) [PMID 22939629, 26344197]; SF3B1 (BioGRID) [PMID 26344197, 35271311, 35831314]; SF3B2 (BioGRID) [PMID 35831314]; SF3B3 (BioGRID) [PMID 22939629, 26344197]; SF3B4 (BioGRID) [PMID 35831314]; SF3B6 (BioGRID) [PMID 22939629]; SFPQ (BioGRID) [PMID 35831314]; SLC7A6OS (BioGRID) [PMID 28561026]; SLMAP (IntAct/BioGRID) [PMID 28514442, 33961781]; SLU7 (IntAct) [PMID 28502770]; SMARCAD1 (BioGRID) [PMID 21549307]; SMARCAL1 (BioGRID) [PMID 35831314].
PRPF19 interacts with SMC1A (IntAct/BioGRID) [PMID 26496610]; SMNDC1 (BioGRID) [PMID 34133714]; SNCA (IntAct/BioGRID) [PMID 26496610]; SNIP1 (BioGRID) [PMID 30404004]; SNRNP200 (IntAct/BioGRID) [PMID 22939629, 26344197, 28502770, 28514442, 33961781]; SNRNP40 (IntAct/BioGRID) [PMID 28502770, 29395067, 37689310]; SNRNP70 (BioGRID) [PMID 22939629, 26344197, 29802200]; SNRPA (BioGRID) [PMID 22939629, 35271311, 35831314]; SNRPA1 (IntAct/BioGRID) [PMID 22939629, 26344197, 28502770, 35831314]; SNRPB (IntAct/BioGRID) [PMID 28502770, 35271311]; SNRPB2 (IntAct) [PMID 28502770]; SNRPC (BioGRID) [PMID 35271311]; SNRPD1 (IntAct/BioGRID) [PMID 22939629, 26344197, 28502770, 35831314]; SNRPD2 (IntAct/BioGRID) [PMID 22939629, 26344197, 28502770, 35831314]; SNRPD3 (IntAct/BioGRID) [PMID 28502770, 35831314]; SNRPE (IntAct) [PMID 28502770]; SNRPF (IntAct/BioGRID) [PMID 28502770, 35271311]; SNRPG (IntAct) [PMID 28502770]; SNW1 (IntAct/BioGRID) [PMID 20467437, 26344197, 28502770, 28514442, 29395067, 33961781]; SON (BioGRID) [PMID 22939629]; SOX2 (BioGRID) [PMID 34732716]; SRP14 (BioGRID) [PMID 22939629]; SRRM1 (BioGRID) [PMID 16159877, 35831314]; SRRM2 (IntAct/BioGRID) [PMID 16159877, 28502770]; SRSF1 (BioGRID) [PMID 22939629, 35831314].
PRPF19 interacts with SRSF11 (BioGRID) [PMID 22939629]; SRSF2 (BioGRID) [PMID 35831314]; SRSF5 (BioGRID) [PMID 22939629]; SSB (BioGRID) [PMID 35831314]; SSRP1 (BioGRID) [PMID 35271311]; STAU1 (BioGRID) [PMID 30948266]; STIP1 (BioGRID) [PMID 33239621]; STRN (IntAct/BioGRID) [PMID 28514442, 33961781]; STRN4 (BioGRID) [PMID 29395067]; STUB1 (BioGRID) [PMID 26344197]; SUZ12 (BioGRID) [PMID 24457600]; SYF2 (IntAct/BioGRID) [PMID 28502770, 28514442, 33961781]; TACC3 (BioGRID) [PMID 33961781]; TADA2A (BioGRID) [PMID 20508642]; TAF15 (BioGRID) [PMID 29884807]; TARDBP (BioGRID) [PMID 20020773]; TBK1 (BioGRID) [PMID 29395067]; TCOF1 (BioGRID) [PMID 32460013]; TFIP11 (IntAct/BioGRID) [PMID 24304693, 28514442, 33961781]; TGM2 (BioGRID) [PMID 35831314]; TGOLN2 (BioGRID) [PMID 35696571]; TIPRL (BioGRID) [PMID 35831314]; TLE2 (BioGRID) [PMID 37689310]; TNIP2 (BioGRID) [PMID 27609421]; TOP1 (BioGRID) [PMID 35271311].
PRPF19 interacts with TOP2A (BioGRID) [PMID 35831314]; TP53BP2 (IntAct/BioGRID) [PMID 28514442, 33961781]; TPR (DIP) [PMID 26503038]; TRIM14 (BioGRID) [PMID 29053956]; TRIM25 (BioGRID) [PMID 29117863, 32460013]; TRIM31 (BioGRID) [PMID 34650049]; TRIM55 (BioGRID) [PMID 22939629]; TRIM67 (BioGRID) [PMID 36215168]; TSC22D1 (IntAct) [PMID 17353931]; TSSC4 (BioGRID) [PMID 28561026]; TUBGCP3 (BioGRID) [PMID 23443559]; U2AF1 (IntAct/BioGRID) [PMID 22365833, 22939629]; U2AF2 (BioGRID) [PMID 21536736, 26641092, 35831314]; UBC (BioGRID) [PMID 16196087]; UBE2A (BioGRID) [PMID 26344197]; UBE2D3 (BioGRID) [PMID 20595234]; UBE2O (BioGRID) [PMID 36273042]; UBR4 (BioGRID) [PMID 29395067]; UBXN1 (BioGRID) [PMID 26344197]; UCHL5 (BioGRID) [PMID 23220010]; UFL1 (BioGRID) [PMID 32807901]; UNKL (BioGRID) [PMID 32460013]; USB1 (IntAct/BioGRID) [PMID 23022480, 26186194, 28514442, 33961781]; USP37 (BioGRID) [PMID 26299517]; USP39 (BioGRID) [PMID 26344197].
PRPF19 interacts with USP4 (BioGRID) [PMID 20595234]; USP7 (BioGRID) [PMID 36243803]; UTP14A (BioGRID) [PMID 22939629]; VBP1 (BioGRID) [PMID 29395067]; VCP (BioGRID) [PMID 23443559]; VIRMA (BioGRID) [PMID 29507755]; VPS35 (BioGRID) [PMID 33305682]; VRK1 (BioGRID) [PMID 28927264]; VTN (BioGRID) [PMID 22939629]; WDR5 (BioGRID) [PMID 33022573]; WDR83 (IntAct/BioGRID) [PMID 28514442, 33961781]; WWP2 (BioGRID) [PMID 31048545]; XAB2 (IntAct/BioGRID) [PMID 22939629, 26344197, 28502770, 28514442, 33961781, 35271311]; XPA (BioGRID) [PMID 35831314]; XRCC6 (BioGRID) [PMID 30585729]; YBX1 (IntAct/BioGRID) [PMID 25497084, 33361760]; YJU2 (IntAct/BioGRID) [PMID 26186194, 26344197, 28514442, 29395067, 33961781]; YJU2B (BioGRID) [PMID 33961781]; YWHAG (IntAct/BioGRID) [PMID 15324660, 17353931]; ZBTB2 (BioGRID) [PMID 33301849]; ZC3H18 (BioGRID) [PMID 29298432]; ZDBF2 (IntAct/BioGRID) [PMID 28514442, 29395067, 33961781, 35271311]; ZNF830 (IntAct/BioGRID) [PMID 28514442, 29395067, 35271311]; ZNHIT2 (BioGRID) [PMID 28561026]; ZNHIT3 (BioGRID) [PMID 28561026].
PRPF19 interacts with ZRANB1 (BioGRID) [PMID 35944360].
PRPF19 is in a complex with ACIN1 (CORUM) [PMID 12226669]; ALYREF (CORUM) [PMID 11991638, 12226669]; AQR (CORUM) [PMID 11991638, 12226669]; BCAS2 (IntAct/CORUM) [PMID 11101529, 12226669, 14681455, 20176811, 23742842, 26381213]; BUD13 (CORUM) [PMID 12226669]; BUD31 (CORUM) [PMID 12226669]; BZW1 (CORUM) [PMID 11101529]; CACTIN (CORUM) [PMID 11991638, 12226669]; CD2BP2 (CORUM) [PMID 12226669]; CDC40 (CORUM) [PMID 11991638, 12226669]; CDC5L (IntAct/CORUM) [PMID 11101529, 11991638, 12226669, 14681455, 20176811, 23742842 and 1 more]; CDK12 (CORUM) [PMID 12226669]; CFAP20 (CORUM) [PMID 12226669]; CIRBP (CORUM) [PMID 12226669]; CPSF6 (CORUM) [PMID 12226669]; CRNKL1 (CORUM) [PMID 11991638, 12226669]; CTNNBL1 (IntAct/CORUM) [PMID 12226669, 14681455, 20176811, 23742842, 26381213]; CWC15 (IntAct/CORUM) [PMID 11101529, 11991638, 12226669, 14681455, 20176811, 23742842 and 1 more]; CWC22 (CORUM) [PMID 11991638, 12226669]; CWC27 (CORUM) [PMID 11991638]; DDX17 (CORUM) [PMID 12226669]; DDX23 (CORUM) [PMID 11991638, 12226669]; DDX39B (CORUM) [PMID 12226669]; DDX3X (CORUM) [PMID 12226669]; DDX41 (CORUM) [PMID 11991638, 12226669].
PRPF19 is in a complex with DDX46 (CORUM) [PMID 12226669]; DDX5 (CORUM) [PMID 11991638, 12226669]; DHX15 (CORUM) [PMID 12226669]; DHX16 (CORUM) [PMID 12226669]; DHX35 (CORUM) [PMID 11991638]; DHX38 (CORUM) [PMID 11991638, 12226669]; DHX8 (CORUM) [PMID 11991638, 12226669]; DHX9 (CORUM) [PMID 12226669]; DNAJC8 (CORUM) [PMID 12226669]; DYNC1H1 (CORUM) [PMID 11101529]; EFTUD2 (CORUM) [PMID 11991638, 12226669]; EIF4A3 (CORUM) [PMID 11991638, 12226669]; ESS2 (CORUM) [PMID 11991638, 12226669]; FRG1 (CORUM) [PMID 11991638]; GCN1 (CORUM) [PMID 11101529]; GPATCH1 (CORUM) [PMID 11991638]; HNRNPA1 (CORUM) [PMID 11991638]; HNRNPA2B1 (CORUM) [PMID 11991638]; HNRNPA3 (CORUM) [PMID 11991638]; HNRNPC (CORUM) [PMID 11991638]; HNRNPF (CORUM) [PMID 11991638]; HNRNPH1 (CORUM) [PMID 11991638]; HNRNPK (CORUM) [PMID 11991638]; HNRNPM (CORUM) [PMID 11991638]; HNRNPR (CORUM) [PMID 11991638].
PRPF19 is in a complex with HNRNPU (CORUM) [PMID 11991638]; HSPA8 (IntAct/CORUM) [PMID 11101529, 14681455, 20176811, 23742842, 26381213]; HTATSF1 (CORUM) [PMID 12226669]; IGF2BP3 (CORUM) [PMID 12226669]; IK (CORUM) [PMID 12226669]; ILF2 (CORUM) [PMID 11101529]; ISY1 (CORUM) [PMID 11991638, 12226669]; LSM2 (CORUM) [PMID 11991638, 12226669]; LSM3 (CORUM) [PMID 11991638, 12226669]; LSM4 (CORUM) [PMID 12226669]; LSM6 (CORUM) [PMID 12226669]; LSM7 (CORUM) [PMID 12226669]; LUC7L3 (CORUM) [PMID 12226669]; MAGOH (CORUM) [PMID 11991638, 12226669]; MFAP1 (CORUM) [PMID 12226669]; MOV10 (CORUM) [PMID 12226669]; MTREX (CORUM) [PMID 11991638, 12226669]; NCBP1 (CORUM) [PMID 12226669]; NCBP2 (CORUM) [PMID 12226669]; NUDT21 (CORUM) [PMID 12226669]; PABPC1 (CORUM) [PMID 11991638, 12226669]; PAXBP1 (CORUM) [PMID 12226669]; PLRG1 (IntAct/CORUM) [PMID 11101529, 11991638, 12226669, 14681455, 20176811, 23742842 and 1 more]; PNN (CORUM) [PMID 11991638]; PPIE (CORUM) [PMID 11991638, 12226669].
PRPF19 is in a complex with PPIH (CORUM) [PMID 12226669]; PPIL1 (CORUM) [PMID 11991638, 12226669]; PPIL2 (CORUM) [PMID 12226669]; PPIL3 (CORUM) [PMID 11991638, 12226669]; PPM1D (CORUM) [PMID 11101529]; PPM1G (CORUM) [PMID 12226669]; PPP1CA (CORUM) [PMID 11101529]; PPWD1 (CORUM) [PMID 11991638, 12226669]; PRKDC (CORUM) [PMID 11101529]; PRP4K (CORUM) [PMID 11991638, 12226669]; PRPF18 (CORUM) [PMID 12226669]; PRPF3 (CORUM) [PMID 12226669]; PRPF31 (CORUM) [PMID 12226669]; PRPF4 (CORUM) [PMID 12226669]; PRPF40A (CORUM) [PMID 12226669]; PRPF6 (CORUM) [PMID 11991638, 12226669]; PRPF8 (CORUM) [PMID 11991638, 12226669]; PUF60 (CORUM) [PMID 12226669]; RALY (CORUM) [PMID 11991638]; RBM15 (CORUM) [PMID 12226669]; RBM17 (CORUM) [PMID 12226669]; RBM22 (CORUM) [PMID 11991638, 12226669]; RBM25 (CORUM) [PMID 12226669]; RBM39 (CORUM) [PMID 12226669]; RBM8A (CORUM) [PMID 11991638, 12226669].
PRPF19 is in a complex with RBMX (CORUM) [PMID 11101529, 11991638]; RNPS1 (CORUM) [PMID 12226669]; SART1 (CORUM) [PMID 11991638, 12226669]; SCAF8 (CORUM) [PMID 11101529]; SF1 (CORUM) [PMID 12226669]; SF3A1 (CORUM) [PMID 11991638, 12226669]; SF3A2 (CORUM) [PMID 11991638, 12226669]; SF3A3 (CORUM) [PMID 11991638, 12226669]; SF3B1 (CORUM) [PMID 11101529, 11991638, 12226669]; SF3B2 (CORUM) [PMID 11101529, 11991638, 12226669]; SF3B3 (CORUM) [PMID 11991638, 12226669]; SF3B4 (CORUM) [PMID 11101529, 12226669]; SF3B6 (CORUM) [PMID 12226669]; SFI1 (CORUM) [PMID 11101529]; SFPQ (CORUM) [PMID 11101529]; SLU7 (CORUM) [PMID 11991638, 12226669]; SMNDC1 (CORUM) [PMID 12226669]; SMU1 (CORUM) [PMID 12226669]; SNRNP200 (CORUM) [PMID 11991638, 12226669]; SNRNP27 (CORUM) [PMID 12226669]; SNRNP40 (CORUM) [PMID 11991638, 12226669]; SNRNP70 (CORUM) [PMID 12226669]; SNRPA (CORUM) [PMID 11101529, 12226669]; SNRPA1 (CORUM) [PMID 11101529, 11991638, 12226669]; SNRPB (CORUM) [PMID 11991638, 12226669].
PRPF19 is in a complex with SNRPB2 (CORUM) [PMID 11991638, 12226669]; SNRPC (CORUM) [PMID 12226669]; SNRPD1 (CORUM) [PMID 11101529, 11991638, 12226669]; SNRPD2 (CORUM) [PMID 11101529, 11991638, 12226669]; SNRPD3 (CORUM) [PMID 11101529, 11991638, 12226669]; SNRPE (CORUM) [PMID 11991638, 12226669]; SNRPF (CORUM) [PMID 11991638, 12226669]; SNRPG (CORUM) [PMID 11991638, 12226669]; SNU13 (CORUM) [PMID 12226669]; SNW1 (CORUM) [PMID 11991638, 12226669]; SPEN (CORUM) [PMID 12226669]; SRRM1 (CORUM) [PMID 11101529, 11991638, 12226669]; SRRM2 (CORUM) [PMID 11991638, 12226669]; SRRT (CORUM) [PMID 12226669]; SRSF1 (CORUM) [PMID 11101529, 11991638, 12226669]; SRSF11 (CORUM) [PMID 12226669]; SRSF2 (CORUM) [PMID 11101529, 12226669]; SRSF3 (CORUM) [PMID 12226669]; SRSF4 (CORUM) [PMID 12226669]; SRSF5 (CORUM) [PMID 12226669]; SRSF6 (CORUM) [PMID 12226669]; SRSF7 (CORUM) [PMID 12226669]; SRSF9 (CORUM) [PMID 12226669]; SYF2 (CORUM) [PMID 11991638, 12226669]; SYNCRIP (CORUM) [PMID 11991638].
PRPF19 is in a complex with TCERG1 (CORUM) [PMID 12226669]; TCF4 (CORUM) [PMID 11101529]; TFIP11 (CORUM) [PMID 11991638, 12226669]; THOC1 (CORUM) [PMID 12226669]; THOC2 (CORUM) [PMID 12226669]; THOC3 (CORUM) [PMID 12226669]; THOC5 (CORUM) [PMID 12226669]; THOC6 (CORUM) [PMID 12226669]; THOC7 (CORUM) [PMID 12226669]; TOP2A (CORUM) [PMID 11101529]; TRA2B (CORUM) [PMID 12226669]; TRIR (CORUM) [PMID 12226669]; TXNL4A (CORUM) [PMID 12226669]; U2AF1 (CORUM) [PMID 11991638, 12226669]; U2AF2 (CORUM) [PMID 12226669]; U2SURP (CORUM) [PMID 12226669]; USP39 (CORUM) [PMID 12226669]; VIRMA (CORUM) [PMID 12226669]; WBP11 (CORUM) [PMID 12226669]; WDR83 (CORUM) [PMID 11991638]; WTAP (CORUM) [PMID 12226669]; XAB2 (CORUM) [PMID 11991638, 12226669]; ZCCHC8 (CORUM) [PMID 11991638]; ZNF207 (CORUM) [PMID 12226669].